Pathway: Perindopril Action Pathway
Species: Mus musculus
Database: SMPDB, Enrichment Map gene sets
Identifier: SMP0000152
Note: members projected from human orthologs

Genes (2):
- Ace (angiotensin I converting enzyme)
- Agt (angiotensinogen)
